regulation of cellular response to insulin stimulus
Homo sapiens, miEAA, miRPathDB GO Biological process mature

microRNAs (9):
- hsa-miR-126-3p
- hsa-miR-138-5p
- hsa-miR-15b-5p
- hsa-miR-195-5p
- hsa-miR-200c-3p
- hsa-miR-29a-3p
- hsa-miR-424-5p
- hsa-miR-497-5p
- hsa-miR-877-5p
